# zinc ion import into organelle

Organism: Sus scrofa
Source: Gene Ontology annotations
Aspect: biological process
Evidence codes: IEA electronic annotation

The directed import of zinc(2+) from the cytosol, across an organelle membrane, into the organelle.

Genes annotated directly (3):
- SLC30A2 (solute carrier family 30 member 2): involved in, IEA
- SLC30A8 (solute carrier family 30 member 8): involved in, IEA
- SLC30A5 (solute carrier family 30 member 5): involved in, IEA

Further genes annotated to more specific terms (1):
AP3D1

Identifier: GO:0062111
Parent terms: is a zinc ion transmembrane transport
Child terms with annotated genes: zinc ion import into lysosome (2); zinc ion import into mitochondrion (1); zinc ion import into Golgi lumen (1)
